Organism: Homo sapiens
Source: ChEA3 tissue library, pancreas
Content: genes co-expressed with the factor in samples of this tissue

Co-expressed genes (300):
DKKL1P1, PABPC1P6, RPL23AP93, RP11-184B22.2, RPL36P20, RP11-408E5.4, YME1L1P1, MRPS16P1, RP11-386B1.1, IGHVII-30-1, AC000077.2, RP11-472G23.3, RPL30P6, PABPC1P13, BRAFP1, HIPK4, RP11-533F5.2, OTOP1, HLA-DPA2, ATP6V0E1P1, RP11-193I22.2, RPS20P15, FRG2IP, AKR1C8, RP11-18M17.1,
RPS17P11, RP11-1166P10.6, AC013399.3, AIFM1P1, CH17-164J11.1, RP11-477E3.2, AC011933.2, KRT8P34, AC004159.1, OR4A49P, ATF4P3, UBE2CP2, WDR95P, RP11-215A19.2, CH17-248H7.3, CDRT15P10, HPR, KHDC1L, FDPSP5, CCNT2P1, SLC39A12, RP11-574K11.27, MARK2P9, TGM6, OR13A1,
FDPSP1, HMGB3P4, TIMM9P2, MIX23P2, SMPD4P2, CBX3P3, RP11-152F13.10, AK3P3, SMARCE1P1, CCDC169-SOHLH2, RPL7P52, C2orf69P2, CTC-459F4.7, FDPSP8, RCC2P7, RP11-104G3.7, ALG1L15P, RP11-577N1.2, YBX1P5, RP11-257K9.8, RPS6P12, CTD-2384B9.1, RPL35AP32, M1AP, RPS21P1,
SDR42E2, AC012065.5, RP11-1084J3.3, RP5-862P8.3, RP11-314A15.2, RP11-731C17.1, RP11-301M17.1, RPS15AP36, ENDOU, APOOP5, RP11-275F13.3, CCDC196, HMGN2P15, RP11-119D9.4, ZNF726, HSP90AA5P, TVP23CP1, COX20P2, PYY2, E2F6P3, TRIM26BP, CASQ1, CATSPERE, NIPA2P4, AC009517.2,
SNRPCP9, YIPF7, RP11-1365D11.1, RAB6C-AS1, IGLV7-46, RP11-411B10.4, RP11-90D4.4, RPSAP9, RP11-479F13.1, CASP12, CLUL1, RP11-545M17.2, RP11-409K15.1, AOX3P, DUTP1, CAP2P1, NPM1P37, RP11-19N8.2, RP11-307F22.2, SUMO2P19, WFIKKN2, PIWIL2, DCLRE1CP1, MYL6P1, GPR32,
RAC1P7, RP11-397P13.6, NRBF2P3, KCNK7, IQCC, OR2A4, RP11-50D9.4, RP11-106D4.3, CTD-2349B8.1, OR1J1, MTCO2P19, RPS3AP53, ZNF816-ZNF321P, AC009948.7, AC023491.2, SSX5, RP11-262H14.11, RP11-215P8.1, AMD1P3, CPB2, CH17-184J24.1, RP1-15D7.1, P2RX2, RP11-182I10.2, LCN1,
FTCDNL1, RP1-22N22.1, OPN1SW, HCAR3, ACTG1P1, TAF1B, SLC35D3, NPM1P47, ERICH2, CSNK1G2P1, MEIOB, KRT8P15, ZDHHC22, RP1-168P16.3, AL772307.1, RPL29P14, DRC2, ALG1L12P, KRT8P10, KB-226F1.4, AC145141.1, SNRPGP14, HLA-DPB2, AC104304.4, DYDC1,
AC005795.1, FDPSP4, RP11-348H3.2, RP11-495P10.10, RP11-54D18.2, MTND2P5, PTGER4P2, RP11-8L18.2, BSNDP2, MICOS10P3, AL138479.3, WDR88, LRRC37A13P, RP5-937E21.8, RPSAP70, SEPTIN14P8, ISOC1, SUGCT, SLC22A4, C5orf47, PPP1R36, RP11-2H8.4, RP11-480I12.2, AC025335.1, CDH20,
EIF4A2P4, PRR34, MRPL35P2, ZNF90P1, RP11-707M1.7, PCDHA7, ATF4P4, RP11-548K12.6, H2BC19P, NDUFAF4P3, PRORSD1P, MRPS10, RAET1L, SPRY3, AACSP1, KRT17P7, RPL7AP28, SLC5A7, RP11-111F5.2, GID8, ALKBH1, MIPEPP3, NMNAT3, TCP11X3P, ZC2HC1C,
RP11-730A19.5, DMRTC1, ZNF607, TRIM74, SYCE2, BRDT, RP11-80H18.3, DNAJC28, RARS2, RPL35AP3, HNRNPA1P55, NTAN1P2, CSNK1A1P1, RP11-76H14.2, CFAP52, LRRC10, GHRH, OR7E14P, DHX40P1, KRT17P6, NEK10, BPIFC, MARCHF10, TIFA, RP11-771F20.1,
RP11-2J18.1, AC107982.4, CTC-308K20.4, RP11-730B22.1, PTGER4P3, BP-2171C21.5, MATCAP2, C17orf100, ZNF859P, ZNF599, RPL4P6, TAFA4, ANKRD18DP, ZNF596, EID3, UBIAD1, SNX21, SFTPA1, ATP6V1E2, OXCT2P1, LEKR1, MTND2P29, ST3GAL3, VWC2L, HFM1,
ZNF823, HESX1, GYG1, CCDC83, TNNI3K, HERPUD2, RP11-777F6.3, RIBC1, CBLN4, GBP7, MTCO3P11, TERF1P5, IFT52, CENPVL3, VPS37C, PRKAG2, XKR6, SLC6A7, ZNF140, ATP6V1H, MRM2, SOHLH2, RP11-652G5.2, AC005281.1, CTD-2301A4.3

Transcription factor: FOXE3 (forkhead box E3)
